Organism: Homo sapiens
Source: miRecords validated targets

Validated targets (1):
- AXL (AXL receptor tyrosine kinase): PMID 21317930

microRNA: mmu-miR-199a
